# GOBP_BRANCHED_CHAIN_AMINO_ACID_TRANSPORT

Organism: Mus musculus
Source: MSigDB 2026.2.Mm, GO biological process

branched-chain amino acid transport

Members (14):
- Slc7a5 (solute carrier family 7 (cationic amino acid transporter, y+ system), member 5)
- Slc43a2 (solute carrier family 43, member 2)
- Slc43a1 (solute carrier family 43, member 1)
- Slc6a17 (solute carrier family 6 (neurotransmitter transporter), member 17)
- Slc7a6 (solute carrier family 7 (cationic amino acid transporter, y+ system), member 6)
- Slc7a4 (solute carrier family 7 (cationic amino acid transporter, y+ system), member 4)
- Slc25a44 (solute carrier family 25, member 44)
- Llgl2 (LLGL2 scribble cell polarity complex component)
- Slc3a2 (solute carrier family 3 (activators of dibasic and neutral amino acid transport), member 2)
- Slc6a15 (solute carrier family 6 (neurotransmitter transporter), member 15)
- Slc7a7 (solute carrier family 7 (cationic amino acid transporter, y+ system), member 7)
- Slc6a14 (solute carrier family 6 (neurotransmitter transporter), member 14)
- Slc7a8 (solute carrier family 7 (cationic amino acid transporter, y+ system), member 8)
- Slc38a9 (solute carrier family 38, member 9)

Exact source: GO:0015803
